Structure: larval lateral VNC surface glial cell
Species: Drosophila melanogaster
Database: Alliance of Genome Resources curated wild-type expression
Description: Larval surface glial cell that derives from the embryonic lateral cord.
Identifier: FBbt:00005824
Synonyms: lateral cord surface glia
Parent terms: is a surface glial cell; is a larval lateral VNC glial cell

Genes expressed here (50):
- Rrp1 (Recombination repair protein 1): (embryonic stage 13, RNA in situ); (embryonic stage 14, RNA in situ); 2 more
- CG11670 (uncharacterized protein): (embryonic stage 14, RNA in situ); (embryonic stage 16, RNA in situ); 2 more
- Gs2 (Glutamine synthetase 2): (embryonic stage 14, RNA in situ); (embryonic stage 15, RNA in situ); 2 more
- dUTPase (Deoxyuridine triphosphatase): (embryonic stage 14, RNA in situ); (embryonic stage 15, RNA in situ); 2 more
- Galphai (G protein alpha subunit i): (embryonic stage 13, RNA in situ); (embryonic stage 16, RNA in situ); 2 more
- CG6693 (uncharacterized protein): (embryonic stage 16, RNA in situ); (embryonic stage 14, RNA in situ); 2 more
- CG8142 (uncharacterized protein): (embryonic stage 14, RNA in situ); (embryonic stage 16, RNA in situ); 2 more
- Mcm5 (Minichromosome maintenance 5): (embryonic stage 16, RNA in situ); (embryonic stage 15, RNA in situ); 2 more
- CG6126 (uncharacterized protein): (embryonic stage 14, RNA in situ); (embryonic stage 13, RNA in situ); 2 more
- insv (insensitive): (embryonic stage 16, RNA in situ); (embryonic stage 13, RNA in situ); 2 more
- pita (pita): (embryonic stage 13, RNA in situ); (embryonic stage 16, RNA in situ); 2 more
- unpg (unplugged): (embryonic stage 14, RNA in situ); (embryonic stage 16, RNA in situ); 2 more
- Slbp (Stem-loop binding protein): (embryonic stage 11, RNA in situ); (embryonic stage 14, RNA in situ); 4 more
- CG31221 (uncharacterized protein): (embryonic stage 15, RNA in situ); (embryonic stage 13, RNA in situ); 2 more
- toy (twin of eyeless): (embryonic stage 12, RNA in situ); (embryonic stage 11, RNA in situ)
- MFS3 (Major Facilitator Superfamily Transporter 3): (embryonic stage 16, RNA in situ); (embryonic stage 13, RNA in situ); 2 more
- Gli (Gliotactin): (embryonic stage 13, RNA in situ); (embryonic stage 15, RNA in situ); 2 more
- nrv2 (nervana 2): (embryonic stage 16, RNA in situ); (embryonic stage 15, RNA in situ); 2 more
- CycE (Cyclin E): (embryonic stage 14, RNA in situ); (embryonic stage 15, RNA in situ); 4 more
- NetB (Netrin-B): (embryonic stage 13, RNA in situ); (embryonic stage 15, RNA in situ); 2 more
- CG5080 (uncharacterized protein): (embryonic stage 13, RNA in situ); (embryonic stage 16, RNA in situ); 2 more
- RnrS (Ribonucleoside diphosphate reductase small subunit): (embryonic stage 15, RNA in situ); (embryonic stage 16, RNA in situ); 2 more
- CG12702 (uncharacterized protein): (embryonic stage 16, RNA in situ); (embryonic stage 13, RNA in situ); 2 more
- kcc (kazachoc): (embryonic stage 16, RNA in situ); (embryonic stage 13, RNA in situ); 2 more
- moody (moody): (embryonic stage 13, RNA in situ); (embryonic stage 16, RNA in situ); 2 more
- Rcc1 (Regulator of chromosome condensation 1): (embryonic stage 16, RNA in situ); (embryonic stage 13, RNA in situ); 2 more
- Mcm3 (Minichromosome maintenance 3): (embryonic stage 16, RNA in situ); (embryonic stage 13, RNA in situ); 2 more
- mira (miranda): (embryonic stage 11, RNA in situ); (embryonic stage 14, RNA in situ); 4 more
- CG11426 (uncharacterized protein): (embryonic stage 14, RNA in situ); (embryonic stage 15, RNA in situ); 2 more
- CycB3 (Cyclin B3): (embryonic stage 13, RNA in situ); (embryonic stage 16, RNA in situ); 2 more
- neur (neuralized): (embryonic stage 14, RNA in situ); (embryonic stage 16, RNA in situ); 2 more
- geminin (geminin): (embryonic stage 13, RNA in situ); (embryonic stage 16, RNA in situ); 2 more
- babos (babos): (embryonic stage 12, RNA in situ); (embryonic stage 11, RNA in situ); 4 more
- prc (pericardin): (embryonic stage 13, RNA in situ); (embryonic stage 15, RNA in situ); 2 more
- E2f1 (E2F transcription factor 1): (embryonic stage 12, RNA in situ); (embryonic stage 11, RNA in situ)
- mars (mars): (embryonic stage 13, RNA in situ); (embryonic stage 15, RNA in situ); 2 more
- RhoGEF4 (Rho guanine nucleotide exchange factor 4): (embryonic stage 13, RNA in situ); (embryonic stage 15, RNA in situ); 4 more
- Klp67A (Kinesin-like protein at 67A): (embryonic stage 15, RNA in situ); (embryonic stage 14, RNA in situ); 2 more
- CG18417 (uncharacterized protein): (embryonic stage 14, RNA in situ); (embryonic stage 16, RNA in situ); 2 more
- Mdr65 (Multi drug resistance 65): (embryonic stage 13, RNA in situ); (embryonic stage 14, RNA in situ); 2 more
- Orc2 (Origin recognition complex subunit 2): (embryonic stage 13, RNA in situ); (embryonic stage 14, RNA in situ); 2 more
- CG10702 (uncharacterized protein): (embryonic stage 16, RNA in situ); (embryonic stage 13, RNA in situ); 2 more
- timeout (timeout): (embryonic stage 13, RNA in situ); (embryonic stage 14, RNA in situ); 2 more
- Treh (Trehalase): (embryonic stage 13, RNA in situ); (embryonic stage 14, RNA in situ); 2 more
- CG10359 (uncharacterized protein): (embryonic stage 16, RNA in situ); (embryonic stage 13, RNA in situ); 2 more
- su(Hw) (suppressor of Hairy wing): (embryonic stage 16, RNA in situ); (embryonic stage 13, RNA in situ); 2 more
- Hsp27 (Heat shock protein 27): (embryonic stage 15, RNA in situ); (embryonic stage 16, RNA in situ); 2 more
- fzy (fizzy): (embryonic stage 12, RNA in situ); (embryonic stage 14, RNA in situ); 4 more
- CG11902 (uncharacterized protein): (embryonic stage 16, RNA in situ); (embryonic stage 13, RNA in situ); 2 more
- BEAF-32 (Boundary element-associated factor of 32kD): (embryonic stage 13, RNA in situ); (embryonic stage 16, RNA in situ); 2 more
